Organism: Homo sapiens
Source: Enrichr library PFOCR Pathways 2023
Set type: genes read from a pathway figure of a published paper
Resource: https://pfocr.wikipathways.org/

Genes (9):
BRCA1, BRCA2, FANCA, FANCC, FANCD2, FANCE, FANCF, FANCG, RAD51

Set: PMC3833184 F3
Study: PMC3833184
